Poor fine motor coordination
Homo sapiens, DisGeNET, all sources

UMLS: C1867864
Class: Finding

Score 0.1 to 0.3 (31):
- DCC (DCC netrin 1 receptor)
- FMR1 (fragile X messenger ribonucleoprotein 1)
- FXN (frataxin)
- GABRD (gamma-aminobutyric acid type A receptor subunit delta)
- GABRG2 (gamma-aminobutyric acid type A receptor subunit gamma2)
- PPP2R2B (protein phosphatase 2 regulatory subunit Bbeta)
- PPP3CA (protein phosphatase 3 catalytic subunit alpha)
- PRNP (prion protein (Kanno blood group))
- RAD51 (RAD51 recombinase)
- SCN1A (sodium voltage-gated channel alpha subunit 1)
- SCN1B (sodium voltage-gated channel beta subunit 1)
- SCN2A (sodium voltage-gated channel alpha subunit 2)
- SCN9A (sodium voltage-gated channel alpha subunit 9)
- SPG7 (SPG7 matrix AAA peptidase subunit, paraplegin)
- VCP (valosin containing protein)
- CXCR4 (C-X-C motif chemokine receptor 4)
- PDHX (pyruvate dehydrogenase complex component X)
- NTN1 (netrin 1)
- MFN2 (mitofusin 2)
- DNAL4 (dynein axonemal light chain 4)
- RAI1 (retinoic acid induced 1)
- DARS2 (aspartyl-tRNA synthetase 2, mitochondrial)
- SLC30A10 (solute carrier family 30 member 10)
- PIEZO2 (piezo type mechanosensitive ion channel component 2)
- C19orf12 (chromosome 19 open reading frame 12)
- ADGRV1 (adhesion G protein-coupled receptor V1)
- MTRFR (mitochondrial translation release factor in rescue)
- FOXP2 (forkhead box P2)
- STX1B (syntaxin 1B)
- RNU12 (RNA, U12 small nuclear)
- HCN1 (hyperpolarization activated cyclic nucleotide gated potassium channel 1)
